microRNA set: cellular response to interleukin-4 (GO:0071353)
Species: Rattus norvegicus
Database: miEAA, GO Annotations indirect mature

microRNAs (4):
rno-miR-122-5p rno-miR-338-3p rno-miR-378a-5p rno-miR-378a-3p
